# FYPO:0010036

Organism: Schizosaccharomyces pombe
Source: PomBase single-locus phenotype annotations

Genes whose perturbation gives this phenotype (2):
- cay1 (cactin): cay1delta (deletion, gel electrophoresis) PMID:41201383
- tls1 (splicing factor Tls1): tls1delta (deletion, gel electrophoresis) PMID:41201383

Identifier: FYPO:0010036
